GO term: NatB complex
Species: Sus scrofa
Database: Gene Ontology annotations
Description: A conserved complex that catalyzes the transfer of an acetyl group to the N-terminal residue of a protein acceptor molecule that has a Met-Glu, Met-Asp, Met-Asn, or Met-Met N-terminus. In Saccharomyces the complex includes Nat3p and Mdm20p.
Identifier: GO:0031416
Synonyms: N-terminal acetyltransferase B complex
Parent terms: is a N-terminal protein acetyltransferase complex
Aspect: cellular component
Evidence codes: IBA biological aspect of ancestor; IEA electronic annotation

Genes annotated directly (1):
- NAA25 (N-alpha-acetyltransferase 25, NatB auxiliary subunit): part of, IBA; IEA
